HNRNPU
Homo sapiens, miEAA, NPInter mature

microRNAs (154):
hsa-miR-493-3p, hsa-miR-106a-3p, hsa-miR-491-3p, hsa-miR-488-3p, hsa-miR-92a-1-5p, hsa-miR-4279, hsa-miR-3168, hsa-miR-875-3p, hsa-miR-518c-3p, hsa-miR-499a-3p, hsa-miR-606, hsa-miR-582-3p, hsa-miR-7-1-3p, hsa-miR-548f-3p, hsa-miR-450b-3p, hsa-miR-374b-3p, hsa-miR-188-3p, hsa-miR-590-3p, hsa-miR-549a-3p, hsa-miR-130a-3p, hsa-miR-548b-3p, hsa-miR-183-3p, hsa-miR-548g-3p, hsa-miR-524-3p, hsa-miR-34c-3p,
hsa-miR-330-3p, hsa-miR-129-2-3p, hsa-miR-16-1-3p, hsa-miR-212-3p, hsa-miR-876-3p, hsa-miR-199b-5p, hsa-miR-186-3p, hsa-miR-19a-3p, hsa-miR-124-3p, hsa-miR-518f-3p, hsa-miR-125b-2-3p, hsa-miR-1243, hsa-miR-576-3p, hsa-miR-3167, hsa-miR-142-3p, hsa-miR-3120-3p, hsa-miR-149-3p, hsa-miR-509-3p, hsa-miR-92b-3p, hsa-miR-4282, hsa-miR-200b-3p, hsa-miR-542-3p, hsa-miR-3136-5p, hsa-miR-3133, hsa-miR-3143,
hsa-miR-1283, hsa-miR-132-3p, hsa-miR-513b-5p, hsa-miR-513a-3p, hsa-miR-298, hsa-miR-518a-3p, hsa-miR-2117, hsa-miR-4269, hsa-miR-490-3p, hsa-miR-24-2-5p, hsa-miR-101-3p, hsa-miR-217-5p, hsa-miR-520d-3p, hsa-miR-758-3p, hsa-miR-4255, hsa-miR-508-3p, hsa-miR-548v, hsa-miR-548x-3p, hsa-miR-584-5p, hsa-miR-3148, hsa-miR-23a-3p, hsa-miR-766-3p, hsa-miR-24-1-5p, hsa-miR-363-3p, hsa-miR-103a-2-5p,
hsa-miR-942-5p, hsa-miR-23c, hsa-miR-551b-3p, hsa-miR-212-5p, hsa-miR-369-3p, hsa-miR-429, hsa-miR-570-3p, hsa-miR-137-3p, hsa-miR-1284, hsa-miR-206, hsa-miR-5688, hsa-miR-30c-1-3p, hsa-miR-548d-3p, hsa-miR-548c-3p, hsa-miR-222-3p, hsa-miR-2276-3p, hsa-miR-670-3p, hsa-miR-504-5p, hsa-miR-151a-3p, hsa-miR-4275, hsa-miR-517c-3p, hsa-miR-1290, hsa-miR-409-3p, hsa-miR-15b-3p, hsa-miR-21-3p,
hsa-miR-495-3p, hsa-miR-607, hsa-miR-539-5p, hsa-miR-27b-3p, hsa-miR-224-3p, hsa-miR-105-3p, hsa-miR-543, hsa-miR-541-3p, hsa-miR-129-1-3p, hsa-miR-33a-3p, hsa-miR-145-3p, hsa-miR-3165, hsa-miR-32-3p, hsa-miR-527, hsa-miR-187-3p, hsa-miR-30b-3p, hsa-miR-3182, hsa-miR-509-3-5p, hsa-miR-367-3p, hsa-miR-30c-2-3p, hsa-miR-23b-3p, hsa-miR-144-3p, hsa-miR-4271, hsa-miR-7-2-3p, hsa-miR-577,
hsa-miR-888-3p, hsa-miR-199a-5p, hsa-miR-5590-3p, hsa-miR-1-3p, hsa-miR-548a-3p, hsa-miR-589-3p, hsa-miR-25-3p, hsa-miR-2054, hsa-miR-2114-3p, hsa-miR-340-3p, hsa-miR-3154, hsa-miR-578, hsa-miR-122-3p, hsa-miR-3153, hsa-miR-19b-1-5p, hsa-miR-483-3p, hsa-miR-613, hsa-miR-432-3p, hsa-miR-3163, hsa-miR-221-3p, hsa-miR-139-3p, hsa-miR-384, hsa-miR-615-3p, hsa-miR-580-3p, hsa-miR-517-5p,
hsa-miR-1197, hsa-miR-506-3p, hsa-miR-200c-3p, hsa-miR-760
